Gene list: pharyngeal pumping (GO:0043050)
Species: Caenorhabditis elegans
Database: WormEnrichr library GO Biological Process GeneRIF Predicted zscore
Set type: genes predicted for the term from their co-expression with genes already linked to it

Genes (200):
K05F1.6, F26F12.3, lin-14, ckk-1, C11E4.6, M02E1.1, K09F5.6, unc-41, gar-2, cmk-1, spv-1, T28D6.4, nhr-3, DH11.5, cfi-1, unc-103, gbb-1, rgs-1, syd-2, unc-80, twk-17, F11D5.1, madd-4, jnk-1, C05E11.3,
sem-4, W03G11.4, slo-1, feh-1, ctbp-1, F25F8.1, sup-12, unc-53, ddr-2, T13H5.1, H01G02.3, agr-1, F42C5.9, madd-2, Y43F8C.3, rhgf-1, nep-26, M03C11.1, Y9C2UA.1, nep-21, exp-2, T14B1.1, acy-1, lrch-1, lgc-39,
dep-1, jmjd-3.1, mapk-15, marc-5, exc-7, jac-1, ncam-1, Y67D8C.9, nlr-1, rig-1, camt-1, rrc-1, klc-2, syg-2, zoo-1, rsbp-1, syg-1, sup-37, K02A6.3, mpz-1, gar-3, ptp-1, hif-1, che-12, nrx-1,
jph-1, sma-9, plx-2, rig-3, zfp-1, abts-3, inx-1, W06H8.6, lin-59, ZK287.1, F54E4.3, bug-1, daf-19, pef-1, zag-1, unc-73, T19C3.4, unc-7, uig-1, efn-2, sol-1, nhr-1, egl-19, tag-278, fmil-1,
egl-30, gpa-7, fln-2, unc-115, F57A8.1, clip-1, F54C8.6, nlg-1, miz-1, qui-1, kin-29, unc-9, aex-3, unc-79, tag-180, dop-5, C29H12.6, ldb-1, unc-2, Y64G10A.7, bam-2, gfrl-1, zfh-2, F21C10.3, seb-3,
unc-14, jip-1, rgs-6, F32B5.7, ckr-2, syd-1, B0198.3, rpm-1, unc-36, F33G12.6, olrn-1, unc-1, hlb-1, dsh-1, hda-4, ttx-1, lin-2, Y73F8A.5, plc-1, egl-44, hlh-30, R05G6.10, mig-10, nssp-70, lin-17,
lad-2, F43B10.1, rbf-1, scd-1, tpa-1, pde-4, tax-6, cest-19, ccb-1, stn-1, max-1, vab-3, daf-3, cdka-1, trk-1, unc-44, H10E21.5, F10E7.9, cpna-5, ptp-3, unc-10, ptl-1, unc-43, grk-1, atgp-1,
F28E10.1, toca-1, C35E7.4, sipa-1, gid-2, frm-3, nhr-40, ZK265.7, Y54G2A.26, magi-1, gogo-1, Y97E10AR.1, F10G8.8, attf-4, dyc-1, apl-1, pitp-1, unc-18, spc-1, unc-70, ttyh-1, sad-1, C02B10.3, che-3, unc-83
